Therapeutic Target Database, literature-reported target

Drugs by highest clinical status
Investigative: (+/-)-2-Amino-1,2,3,4-tetrahydro-2-naphthoic acid (inhibitor); BCH (blocker); (+/-)-2-Aminoindane-2-carboxylic acid (inhibitor)

Function: Involved in cellular amino acid uptake. Acts as an amino acid exchanger. Involved in the transport of L-DOPA across the blood-brain barrier, and that of thyroid hormones triiodothyronine (T3) and thyroxine (T4) across the cell membrane in tissues such as placenta. Plays a role in neuronal cell proliferation (neurogenesis) in brain. Involved in the uptake of methylmercury (MeHg) when administered as the L-cysteine or D,L-homocysteine complexes, and hence plays a role in metal ion homeostasis and toxicity. Involved in the cellular activity of small molecular weight nitrosothiols, via the stereoselective transport of L-nitrosocysteine (L-CNSO) across the transmembrane. May play an important role in high-grade gliomas. Mediates blood-to-retina L-leucine transport across the inner blood-retinal barrier which in turn may play a key role in maintaining large neutral amino acids as well as neurotransmitters in the neural retina. Acts as the major transporter of tyrosine in fibroblasts. When associated with LAPTM4B, recruits SLC3A2 and SLC7A5 to lysosomes to promote leucine uptake into these organelles and is required for mTORC1 activation. Sodium-independent, high-affinity transport of large neutral amino acids such as phenylalanine, tyrosine, leucine, arginine and tryptophan, when associated with SLC3A2/4F2hc.
Class: Amino acid-polyamine-organocation
Synonyms: y+ system cationic amino acid transporter; Solute carrier family 7 member 5; MPE16; Large neutral amino acids transporter small subunit 1; LAT1; L-type amino acid transporter LAT1; L-type amino acid transporter 1; Integral membrane protein E16; HLAT1; CD98LC; CD98 light chain; 4F2LC; 4F2 light chain; 4F2 LC
Gene: SLC7A5
Target: Large neutral amino acids transporter 1 (SLC7A5)
